hsa-miR-6893-3p
Homo sapiens, ENCORI (starBase), predicted sites supported by Argonaute CLIP-seq

Targets (113):
- KLC2 (kinesin light chain 2)
- DDX3X (DEAD-box helicase 3 X-linked)
- PRRT2 (proline rich transmembrane protein 2)
- NUFIP2 (nuclear FMR1 interacting protein 2)
- RGP1 (RGP1 partner of RAB6A GEF complex)
- HNRNPL (heterogeneous nuclear ribonucleoprotein L)
- NFIC (nuclear factor I C)
- TRAF4 (TNF receptor associated factor 4)
- RALY (RALY heterogeneous nuclear ribonucleoprotein)
- TRIM44 (TRIM family member 44)
- NARS1 (asparaginyl-tRNA synthetase 1)
- TGFBR2 (transforming growth factor beta receptor 2)
- EEIG1 (estrogen-induced osteoclastogenesis regulator 1)
- NAA15 (N-alpha-acetyltransferase 15, NatA auxiliary subunit)
- ASH1L (ASH1 like histone lysine methyltransferase)
- CNTNAP1 (contactin associated protein 1)
- ZNF207 (zinc finger protein 207)
- UBXN7 (UBX domain protein 7)
- CDKN1A (cyclin dependent kinase inhibitor 1A)
- DCP2 (decapping mRNA 2)
- NLGN2 (neuroligin 2)
- UBN2 (ubinuclein 2)
- SPPL3 (signal peptide peptidase like 3)
- TMEM35B (transmembrane protein 35B)
- TNRC6C (trinucleotide repeat containing adaptor 6C)
- ATRN (attractin)
- UPF1 (UPF1 RNA helicase and ATPase)
- MARCKS (myristoylated alanine rich protein kinase C substrate)
- ARF3 (ARF GTPase 3)
- ELP5 (elongator acetyltransferase complex subunit 5)
- FBXO46 (F-box protein 46)
- SRSF1 (serine and arginine rich splicing factor 1)
- SLC48A1 (solute carrier family 48 member 1)
- RBM14 (RNA binding motif protein 14)
- TAOK1 (TAO kinase 1)
- ZNF219 (zinc finger protein 219)
- CASK (calcium/calmodulin dependent serine protein kinase)
- AC114490.1
- SNF8 (SNF8 subunit of ESCRT-II)
- ZC3HAV1 (zinc finger CCCH-type containing, antiviral 1)
- ZDHHC5 (zDHHC palmitoyltransferase 5)
- RAVER2 (ribonucleoprotein, PTB binding 2)
- MED20 (mediator complex subunit 20)
- CDC42SE1 (CDC42 small effector 1)
- USP47 (ubiquitin specific peptidase 47)
- SOX12 (SRY-box transcription factor 12)
- AP5S1 (adaptor related protein complex 5 subunit sigma 1)
- UBE2L3 (ubiquitin conjugating enzyme E2 L3)
- ATXN1L (ataxin 1 like)
- SRSF6 (serine and arginine rich splicing factor 6)
- ACTR1A (actin related protein 1A)
- DSTYK (dual serine/threonine and tyrosine protein kinase)
- FANCE (FA complementation group E)
- ZMYND11 (zinc finger MYND-type containing 11)
- PPARGC1B (PPARG coactivator 1 beta)
- C1QTNF6 (C1q and TNF related 6)
- HSPA12A (heat shock protein family A (Hsp70) member 12A)
- PIAS4 (protein inhibitor of activated STAT 4)
- AC015813.2
- ATXN7L3 (ataxin 7 like 3)
- CDK12 (cyclin dependent kinase 12)
- AC009133.6
- CFL1 (cofilin 1)
- KAT6A (lysine acetyltransferase 6A)
- PRDM10 (PR/SET domain 10)
- EFNA1 (ephrin A1)
- HERPUD1 (homocysteine inducible ER protein with ubiquitin like domain 1)
- BAZ2A (bromodomain adjacent to zinc finger domain 2A)
- NCDN (neurochondrin)
- NAA40 (N-alpha-acetyltransferase 40, NatD catalytic subunit)
- SMARCA5 (SNF2 related chromatin remodeling ATPase 5)
- ANAPC11 (anaphase promoting complex subunit 11)
- HPS5 (HPS5 biogenesis of lysosomal organelles complex 2 subunit 2)
- RDH14 (retinol dehydrogenase 14)
- INO80 (INO80 complex ATPase subunit)
- ARHGEF7 (Rho guanine nucleotide exchange factor 7)
- RNF169 (ring finger protein 169)
- KLF3 (KLF transcription factor 3)
- IGF2BP1 (insulin like growth factor 2 mRNA binding protein 1)
- SMURF1 (SMAD specific E3 ubiquitin protein ligase 1)
- PLEKHA6 (pleckstrin homology domain containing A6)
- DUSP3 (dual specificity phosphatase 3)
- FAM222B (family with sequence similarity 222 member B)
- PLCG1 (phospholipase C gamma 1)
- NCOA5 (nuclear receptor coactivator 5)
- PACS1 (phosphofurin acidic cluster sorting protein 1)
- ZNF148 (zinc finger protein 148)
- SRSF11 (serine and arginine rich splicing factor 11)
- AQP4 (aquaporin 4)
- MMP16 (matrix metallopeptidase 16)
- OPN3 (opsin 3)
- RAD54L2 (RAD54 like 2)
- SPTSSB (serine palmitoyltransferase small subunit B)
- ZFAND5 (zinc finger AN1-type containing 5)
- ARL5B (ARF like GTPase 5B)
- RAP1GDS1 (Rap1 GTPase-GDP dissociation stimulator 1)
- WDR82 (WD repeat domain 82)
- FOSL2 (FOS like 2, AP-1 transcription factor subunit)
- ACVR2B (activin A receptor type 2B)
- KCNQ5 (potassium voltage-gated channel subfamily Q member 5)
- FOXP4 (forkhead box P4)
- FBXO28 (F-box protein 28)
- KMT2D (lysine methyltransferase 2D)
- NUP188 (nucleoporin 188)
- FBLN5 (fibulin 5)
- HNRNPA3 (heterogeneous nuclear ribonucleoprotein A3)
- BAG4 (BAG cochaperone 4)
- KIFC2 (kinesin family member C2)
- MAPK1 (mitogen-activated protein kinase 1)
- NT5C1B-RDH14 (NT5C1B-RDH14 readthrough)
- DNAJB1 (DnaJ heat shock protein family (Hsp40) member B1)
- METRN (meteorin, glial cell differentiation regulator)
- ARCN1 (archain 1 coat protein complex I subunit delta)
